GO term: telomeric repeat-containing RNA binding
Species: Canis lupus familiaris
Database: Gene Ontology annotations
Description: Binding to long non-coding RNA molecules transcribed from subtelomeric regions in most eukaryotes. Telomeric repeat-containing RNA (TERRA) molecules consist of subtelomeric-derived sequences and G-rich telomeric repeats.
Identifier: GO:0061752
Synonyms: TERRA binding
Parent terms: is a RNA binding
Aspect: molecular function
Evidence codes: IEA electronic annotation

Genes annotated directly (1):
- KDM1A (lysine demethylase 1A): enables, IEA
